Organism: Homo sapiens
Source: Harmonizome dataset GeneRIF Biological Term Annotations
Set type: biological term
Association: gene-biological term associations from literature-supported statements describing functions of genes
Measurement: association by literature curation

Genes (131):
ABCB1 ACACA AHR AIFM1 AKT1 ALOX15 ALOX15B APC APP ARG1 ATP4A BAX BCL2 BNIP3 CANX CASP3 CASP8 CASP9 CCL2 CCL5 CCND1 CDKN1A CEBPA CHEK1 CHEK2
CLDN4 COL1A1 COMT CREB1 CSNK2A1 CXCL8 CXCR4 CYP1A2 CYP2B6 CYP3A4 DDIT3 EDEM1 EDNRB EGFR ELAVL1 ENTPD1 EP300 ESR1 F2RL1 FOS GSK3B GTF2B HAMP HGF HMOX1
HPGDS HSPA5 ICAM1 IFNG IKBKG IL18 IL1B IL33 IL6 IL9 ITGB2 JUN KCNH2 KHSRP KL KLK3 LDLR LOXL1 MAPK1 MAPK3 MAPK8 METAP2 MGP MIF MIR137
MIR145 MIR153-1 MIR181B1 MIRLET7D MMP1 MMP2 MMP3 MMP9 MUC16 NFE2L2 NFKB1 NOS2 NPPB NR1I2 NR1I3 P4HA1 PARP1 PCSK9 PGR PLA2G4A POLI PPARG PRKAA1 PRKACA PRKCA
PRPF19 PSAP PSIP1 PTGS2 PTK2 RAD23B RAPGEF3 RAPGEF4 RELA SELE SELL SET SLPI SMN1 SMN2 SNCA STAT3 TERT TGFB1 TLR2 TLR3 TLR4 TNFRSF1A TP53 TUBA1B
TXNRD1 U2AF1L4 UBD UBE2K VEGFA ZNF443

Set: extract
